# siRNA processing (GO:0030422)

Organism: Mus musculus
Source: miEAA, GO Annotations indirect mature

microRNAs (13):
- mmu-miR-743b-3p
- mmu-miR-743a-3p
- mmu-miR-883a-3p
- mmu-miR-181a-5p
- mmu-miR-541-5p
- mmu-miR-5126
- mmu-miR-466q
- mmu-miR-125b-5p
- mmu-miR-1902
- mmu-miR-136-5p
- mmu-miR-124-5p
- mmu-miR-378a-3p
- mmu-miR-883b-3p
